Organism: Caenorhabditis elegans
Source: Alliance of Genome Resources curated wild-type expression

Genes expressed here (1):
- tph-1 (Biopterin-dependent aromatic amino acid hydroxylase family profile domain-containing protein): (Nematoda Life Stage, in situ reporter) PMID:33378642

Structure: CP2
Male specific cell in ventral cord, not reconstructed
Identifier: WBbt:0004899
Parent terms: is a CP neuron; is a serotonergic neuron
